PMC9174882-EMMM-14-e15816-s004.xlsx-MYC GeneSigs-YU MYC TARGETS DN
Homo sapiens, Enrichr library Rummagene signatures

Study: PMC9174882
Set type: gene sets mined from supplementary tables of open-access papers
Resource: https://rummagene.com/

Labelled down (58):
- CTSH (cathepsin H)
- RBMS1 (RNA binding motif single stranded interacting protein 1)
- HLA-DOB (major histocompatibility complex, class II, DO beta)
- GUCD1 (guanylyl cyclase domain containing 1)
- MACF1 (microtubule actin crosslinking factor 1)
- ARHGEF1 (Rho guanine nucleotide exchange factor 1)
- HLA-DRB5 (major histocompatibility complex, class II, DR beta 5)
- HLA-DRB3 (major histocompatibility complex, class II, DR beta 3)
- HLA-DMA (major histocompatibility complex, class II, DM alpha)
- CD74 (CD74 molecule)
- DGKA (diacylglycerol kinase alpha)
- TXNDC16 (thioredoxin domain containing 16)
- LIFR (LIF receptor subunit alpha)
- ARHGAP45 (Rho GTPase activating protein 45)
- MGST1 (microsomal glutathione S-transferase 1)
- ERO1B (endoplasmic reticulum oxidoreductase 1 beta)
- SSPN (sarcospan)
- HLA-DQB2 (major histocompatibility complex, class II, DQ beta 2)
- GDI1 (GDP dissociation inhibitor 1)
- SIPA1 (signal-induced proliferation-associated 1)
- OLFM1 (olfactomedin 1)
- RAG1 (recombination activating 1)
- MYO7A (myosin VIIA)
- HLA-DRB1 (major histocompatibility complex, class II, DR beta 1)
- LTB (lymphotoxin beta)
- KLF2 (KLF transcription factor 2)
- IL10RA (interleukin 10 receptor subunit alpha)
- EVL (Enah/Vasp-like)
- GAD1 (glutamate decarboxylase 1)
- LAPTM5 (lysosomal protein transmembrane 5)
- HLA-DQA1 (major histocompatibility complex, class II, DQ alpha 1)
- RGL2 (ral guanine nucleotide dissociation stimulator like 2)
- BTG1 (BTG anti-proliferation factor 1)
- ARID3B (AT-rich interaction domain 3B)
- MS4A1 (membrane spanning 4-domains A1)
- MAP4K2 (mitogen-activated protein kinase kinase kinase kinase 2)
- HLA-DRB4 (major histocompatibility complex, class II, DR beta 4)
- HLA-DMB (major histocompatibility complex, class II, DM beta)
- SLFN12 (schlafen family member 12)
- CD37 (CD37 molecule)
- GGA2 (golgi associated, gamma adaptin ear containing, ARF binding protein 2)
- CD1D (CD1d molecule)
- UNC93B1 (unc-93B1 regulator of TLR signaling)
- SPIB (Spi-B transcription factor)
- BLK (BLK proto-oncogene, Src family tyrosine kinase)
- SRPK3 (SRSF protein kinase 3)
- ABCA1 (ATP binding cassette subfamily A member 1)
- PLD4 (phospholipase D family member 4)
- SLFN12L (schlafen family member 12 like)
- PRKCB (protein kinase C beta)
- PTPRC (protein tyrosine phosphatase receptor type C)
- HLA-DQB1 (major histocompatibility complex, class II, DQ beta 1)
- GNS (glucosamine (N-acetyl)-6-sulfatase)
- CD2 (CD2 molecule)
- HLA-DQA2 (major histocompatibility complex, class II, DQ alpha 2)
- KLF3 (KLF transcription factor 3)
- ACP5 (acid phosphatase 5, tartrate resistant)
- PYGM (glycogen phosphorylase, muscle associated)
